Organism: Homo sapiens
Source: Harmonizome dataset HMDB Metabolites of Enzymes
Set type: metabolite
Association: protein-metabolite associations by manual literature curation
Measurement: association by literature curation

Genes (8):
MOGAT3, MOGAT2, LIPE, ENPP6, MGLL, MOGAT1, ACP6, AGK

Gene set: MG(15:0/0:0/0:0)
Link: http://www.hmdb.ca/metabolites/HMDB11563
